Organism: Mus musculus
Source: miEAA, GO Annotations indirect mature

microRNAs (4):
mmu-miR-146a-5p, mmu-miR-146b-5p, mmu-miR-335-3p, mmu-miR-3473c

microRNA set: positive regulation of immune response (GO:0050778)
